Organism: Homo sapiens
Source: Alliance of Genome Resources disease annotations
Evidence codes: IAGP association of genotype and phenotype; IDA direct assay; IEP expression pattern

Associated genes (21):
- ADIPOQ (adiponectin, C1Q and collagen domain containing): marker, IEP PMID:21615510
- AGT (angiotensinogen): marker, IEP PMID:14730619
- BANK1 (B cell scaffold protein with ankyrin repeats 1): implicated, IAGP PMID:19815934
- CAV1 (caveolin 1): implicated, IAGP PMID:22402147
- CTSS (cathepsin S): marker, IEP PMID:32515028
- CXCL5 (C-X-C motif chemokine ligand 5): marker, IEP PMID:18432520
- FCGR2A (Fc gamma receptor IIa): implicated, IDA PMID:8254199
- HLA-DQA1 (major histocompatibility complex, class II, DQ alpha 1): implicated, IAGP PMID:11014350
- IL10 (interleukin 10): marker, IEP PMID:9034992
- IL13 (interleukin 13): implicated, IAGP PMID:16832637
- IL17F (interleukin 17F): marker, IEP PMID:32686186
- IL25 (interleukin 25): marker, IEP PMID:32686186
- IL6 (interleukin 6): marker, IEP PMID:20338043
- IRAK1 (interleukin 1 receptor associated kinase 1): implicated, IAGP PMID:21898345
- KDR (kinase insert domain receptor): marker, IEP PMID:19886888
- STAT4 (signal transducer and activator of transcription 4): implicated, IAGP PMID:23755762
- TAP1 (transporter 1, ATP binding cassette subfamily B member): implicated, IAGP PMID:16112028
- TAP2 (transporter 2, ATP binding cassette subfamily B member): implicated, IAGP PMID:16112028
- TLR2 (toll like receptor 2): implicated, IAGP PMID:21905008
- TOP2A (DNA topoisomerase II alpha): implicated, IDA PMID:16180014
- WRN (WRN RecQ like helicase): implicated, IDA PMID:16906373

Shown not to apply (2):
- CAV1 : not implicated, IAGP PMID:22402147
- STAT4 : not implicated, IAGP PMID:23755762; IAGP PMID:19286670

Disease: diffuse scleroderma
A rapid onset form of SYSTEMIC SCLERODERMA with progressive widespread SKIN thickening over the arms, the legs and the trunk, resulting in stiffness and disability.
Identifier: DOID:1580
Synonyms: diffuse cutaneous systemic sclerosis; Diffuse Systemic Sclerosis; sudden onset scleroderma; sudden onset sclerodermas
Parent terms: is a systemic scleroderma
